Organism: Pseudomonas aeruginosa PAO1
Source: Gene Ontology annotations
Aspect: biological process
Evidence codes: IEA electronic annotation

Genes annotated directly (1):
- spoT (guanosine-3',5'-bis(diphosphate) 3'-pyrophosphohydrolase): involved in, IEA

GO term: guanosine tetraphosphate biosynthetic process
The chemical reactions and pathways resulting in the formation of guanine tetraphosphate (5'-ppGpp-3'), a derivative of guanine riboside with four phosphates.
Identifier: GO:0015970
Synonyms: guanosine tetraphosphate (5'-ppGpp-3') biosynthesis; guanosine tetraphosphate (5'-ppGpp-3') biosynthetic process; guanosine tetraphosphate anabolism; guanosine tetraphosphate biosynthesis; guanosine tetraphosphate formation; guanosine tetraphosphate synthesis
Parent terms: is a purine ribonucleotide biosynthetic process; is a guanosine tetraphosphate metabolic process; is a purine ribonucleoside bisphosphate biosynthetic process
